# MP_INCREASED_CIRCULATING_FREE_FATTY_ACIDS_LEVEL

Organism: Mus musculus
Source: MSigDB 2026.2.Mm, Mammalian Phenotype Ontology

higher than normal levels of the fatty acids which occur in plasma as a result of lipolysis in adipose tissue or when plasma triacyglycerols are taken into tissues

Members (112):
Acsm3, Pparg, Bmal1, Nucb2, Nfkb1, Ppil3, Itga8, Tlr2, Dhx30, Irs1, Osmr, Zfp346, Klc2, Ccdc18, Fgf21, Kcnh3, C1qtnf2, Adcyap1, Lipe, Nos3, Foxa2, Kdm3a, Ncor1, Neu2, Atp10a,
Dnajc9, Ap4e1, Lep, Syce1l, Zeb1, Prkaa2, Msx1, Hrh1, Frrs1, Sgms2, Aldh2, Gt(ROSA)26Sor, Rpn2, Ppara, G0s2, Lonrf3, Epm2a, Map3k1, Ldlr, Hadh, Ppargc1b, Abhd15, Sdha, Apc, Polr2h,
Ypel4, Gck, Cd36, Trmt10a, Npy1r, Angptl6, Col18a1, Fam13a, Hbs1l, Agtrap, Hadha, Pdk4, Sar1b, Irs2, Cavin1, Mgat4a, Ankrd26, Ces1g, Tbc1d22a, Ppa1, Adipoq, Cpt1a, Otud3, C3, Nadk2,
Abcg8, Acadl, Pde3b, Lepr, Nmu, Bco1, Plin5, Ift25, Fabp3, Txnip, Ap2a2, Zdhhc4, Ecscr, Csf2, Apol6, Bscl2, Pex11a, Them5, Ccdc120, Tigit, Ccdc80, Tbc1d4, Mc4r, Ralgapa1, Ank2,
Zfp637, Dctn4, Plscr3, Arrb2, Insr, Gfm1, Tyk2, Pgrmc1, Dap, Lgals7, Lipa, H1f10

Exact source: MP:0001554
